Organism: Gallus gallus
Source: Gene Ontology annotations
Aspect: biological process
Evidence codes: IBA biological aspect of ancestor; IEA electronic annotation

Genes annotated directly (1):
- ATE1 (arginyltransferase 1): involved in, IBA

Genes annotated directly: involved in, IEA (14):
- PSMA1 (proteasome subunit alpha 1)
- DERL1 (derlin 1)
- PSMA2 (proteasome subunit alpha 2)
- NR1D1 (nuclear receptor subfamily 1 group D member 1)
- PARK2 (parkin RBR E3 ubiquitin protein ligase)
- PSMB2 (proteasome subunit beta 2)
- PSMB5 (proteasome subunit beta 5)
- PSMA5 (proteasome subunit alpha 5)
- RBX1 (ring-box 1)
- PRPF19 (pre-mRNA processing factor 19)
- PSMB4 (proteasome subunit beta 4)
- DTX4 (deltex E3 ubiquitin ligase 4)
- RNF41 (ring finger protein 41)
- PSMA7 (proteasome subunit alpha 7)

Further genes annotated to more specific terms (278):
A0A8V0XAP5, A0A8V0Y811, A0A8V0ZH27, AGAP3, AMBRA1, AMFR, ANAPC1, ANAPC10, ANAPC16, ANAPC2, ANAPC4, ANAPC5, ANAPC7, ANKRD9, ANKZF1, APPBP2, ASB1, ASB11, ASB2, ASB7, ASB9, ASCC2, ASCC3, ATXN3, AUP1,
BCAP29, BRSK1, CALR, CALR3, CANX, CCNF, CDC16, CDC20B, CDC23, CDC26, CDC27, CDC34, CLGN, CLOCK, CRBN, CTNNB1, CUL1, CUL3, CUL4A, CUL4B, CUL5, DCAF1, DCAF12L2, DCAF13, DDB1,
DERL2, DERL3, DNAJB12, DNAJC10, DTL, DTX1, DTX2, DTX3L, ECPAS, EDEM1, EDEM2, EDEM3, ELOB, ERLEC1, ERLIN2, FAF1, FAF2, FBXL15, FBXL16, FBXL18, FBXL2, FBXL20, FBXL21, FBXL22, FBXL5,
FBXL7, FBXL8, FBXO11, FBXO2, FBXO22, FBXO28, FBXO3, FBXO31, FBXO38, FBXO39, FBXO42, FBXO45, FBXO46, FBXO48, FBXO7, FBXO9, FBXW11, FBXW5, FBXW7, FBXW8, FEM1A, FEM1B, FEM1C, FOXRED2, FZR1,
GAN, GET4, GID8, HECTD1, HECTD3, HERC2, HERPUD1, HM13, HSP90B1, HSPA5, ITCH, IVNS1ABP, JKAMP, KBTBD12, KBTBD2, KBTBD3, KBTBD8, KCMF1, KCTD10, KCTD17, KCTD2, KIF14, KLHDC1, KLHDC10, KLHDC2,
KLHDC3, KLHL1, KLHL10, KLHL11, KLHL15, KLHL17, KLHL18, KLHL2, KLHL20, KLHL21, KLHL22, KLHL23, KLHL24, KLHL26, KLHL29, KLHL3, KLHL30, KLHL36, KLHL38, KLHL40, KLHL42, KLHL5, KLHL6, KLHL7, KLHL9,
LOC100858626, LOC107050103, LOC107051449, LOC121106446, LOC419074, LOC428319, LOC431003, LRRC58, LTN1, LZTR1, MAEA, MAN1A1, MAN1A2, MAN1B1, MAN1C1, MARCHF8, MDM2, MTA1, NEMF, NFE2L2, NHLRC1, NHLRC3, NPLOC4, NSFL1C, PCBP2,
POLL, PSMB3, PSMC1, PSMC5, PSMC6, PSMD1, PSMD14, PSMD4, PSMD6, PSMD7, PSMD8, PSMF1, RAB40B, RAD23A, RAD23B, RANBP10, RFFL, RFWD2, RHBDD1, RHOBTB3, RIOK3, RMND5A, RNF10, RNF103, RNF122,
RNF126, RNF139, RNF145, RNF34, RNF5, RNF7, SEL1L, SELENOS, SH3BGRL, SIAH1, SIAH2, SIAH3, SIRT1, SIRT2, SKP1, SKP2, SMAD6, SMURF2, SOCS2, SOCS7, SPATA5L1, SPOP, SPOPL, SPSB1, SPSB4,
STT3B, STUB1, TBX21, TMEM129, TMEM67, TMUB1, TNFAIP1, TOPORS, TOR1A, TRAF7, TRIM2, TRIM25, TRIM28, TRIM3, TRIM36, TRIM45, TRIM71, TRIP4, UBE2B, UBE2G1, UBE2G2, UBE2J1, UBE2J2, UBE3A, UBE3D,
UBE4A, UBE4B, UBQLN1, UBR1, UBR2, UBR3, UBR4, UBR5, UBXN11, UBXN2A, UBXN2B, UBXN4, UBXN6, UBXN7, UFD1, USP14, USP19, USP28, USP44, VCP, WDR26, WFS1, WWP1, WWP2, YOD1,
ZFAND2A, ZNRF1, ZNRF2

GO term: proteasomal protein catabolic process
The chemical reactions and pathways resulting in the breakdown of a protein or peptide by hydrolysis of its peptide bonds that is mediated by the proteasome.
Identifier: GO:0010498
Synonyms: proteasome-mediated protein catabolic process; proteasome-mediated protein catabolism
Parent terms: is a protein catabolic process
Child terms with annotated genes: proteasomal ubiquitin-independent protein catabolic process (1); ERAD pathway (66); proteasome-mediated ubiquitin-dependent protein catabolic process (234)
